Recruitment and ATM-mediated phosphorylation of repair and signaling proteins at DNA double strand breaks
Homo sapiens, miEAA, miRPathDB Reactome mature

microRNAs (41):
- hsa-miR-100-5p
- hsa-miR-1276
- hsa-miR-1287-5p
- hsa-miR-1293
- hsa-miR-1296-3p
- hsa-miR-138-5p
- hsa-miR-146a-3p
- hsa-miR-203a-3p
- hsa-miR-2115-5p
- hsa-miR-296-3p
- hsa-miR-31-5p
- hsa-miR-324-5p
- hsa-miR-34a-5p
- hsa-miR-3935
- hsa-miR-3940-5p
- hsa-miR-4260
- hsa-miR-4304
- hsa-miR-4481
- hsa-miR-4483
- hsa-miR-4507
- hsa-miR-4745-5p
- hsa-miR-4766-5p
- hsa-miR-488-3p
- hsa-miR-5004-3p
- hsa-miR-5693
- hsa-miR-615-3p
- hsa-miR-629-5p
- hsa-miR-652-3p
- hsa-miR-653-5p
- hsa-miR-663a
- hsa-miR-6748-5p
- hsa-miR-6756-5p
- hsa-miR-6766-5p
- hsa-miR-6770-3p
- hsa-miR-6802-5p
- hsa-miR-6822-3p
- hsa-miR-6839-3p
- hsa-miR-760
- hsa-miR-8057
- hsa-miR-877-5p
- hsa-miR-99b-3p
